Organism: Homo sapiens
Source: miEAA, NPInter precursor

microRNAs (1):
- hsa-mir-99a

microRNA set: SUDS3
